Organism: Homo sapiens
Source: ChEA3 tissue library, lung
Content: genes co-expressed with the factor in samples of this tissue

Co-expressed genes (300):
IRX3, SFTA3, ESRP2, IRX2, NKX2-1, C1orf116, MUC1, AQP3, PPP1R13B, AXIN2, CXCL17, PARM1, PRR15L, TMEM125, SLC22A31, ATP2C2, SACK1E, SELENBP1, CDC50B, USP54, NAPSA, MECOM, TMPRSS2, RNF145, CADPS2,
CDS1, ANKRD65, UNC13B, RASD1, BCAM, AC007325.2, PCP4L1, SDC4, AHCYL2, VWA2, TMEM63B, KLF5, SFTA2, ATP11A, MPP7, FAM184A, GPD1L, CEBPA, RHOBTB2, GPRC5C, LRIG1, CYP4X1, BAIAP2, CNKSR1, ERRFI1,
CFTR, CYP2B7P, NR3C2, PTPN13, KNDC1, ZBTB42, SYBU, TMEM163, MMP28, B3GNT8, PPP1R14C, MBIP, ST3GAL5, MYO1D, IFT140, KCNS3, ARSD, ZNF204P, SCNN1B, ALOX15B, CYB561, GOLGA2P7, SLC34A2, ARFGEF3, ABCA3,
CPAMD8, NPC2, ADGRF5, MPZL2, BICDL2, ARHGEF5, SNX30, CTSH, MYO5C, MAGI3, ITGB6, FOXA2, PPP2R5A, HLF, TTC39A, SLC26A9, CDKL2, IRX2-DT, IRF2BP2, SLC15A2, TLE2, MFSD2A, B4GALNT3, TFCP2L1, GPC4,
CLIC6, BMP3, ATP8A1, AHR, WFDC2, CACNA2D2, FGFR2, SNX25, PLXNA2, FAAH, FAM20A, HOXD1, GAREM1, MUC15, FOLR1, SLC22A23, ITPKC, OCLN, TCEA3, SGMS2, SUSD2, CACHD1, ENTPD3, RORC, SFTPD,
PTPRU, SLC10A2, NEDD4L, NSUN7, CAMSAP3, PRDM16, VWA1, GATA6, ST6GALNAC1, GOLGA2P10, MTARC2, KCNK5, SCNN1A, ATF3, PLXNB1, F11R, MEGF6, DUOX1, THNSL2, RAB17, ITPR3, SLC44A4, LRRK2, PRKCZ, AGR3,
AFDN, CYB5A, SCNN1G, TJP3, LPCAT1, MAOA, CASD1, RBM47, PRODH, HOPX, SHROOM3, PI4K2B, EPHX1, CEBPD, ELF3, SPATA6, PLCH1, ROS1, HOOK1, FAM13A, LGI3, SLPI, C4BPA, CRTAC1, DUOXA1,
IL6R, EZR, SECISBP2L, SLC19A2, CELSR1, ZNF385B, LNX2, CAPN8, SH3YL1, SCUBE2, FGFR3, RTN4RL1, KIAA1217, PFKFB2, CASZ1, MALL, FOXP4, JUN, FLRT3, CYP4Z1, FREM2, PPP4R1, SLC25A23, FHDC1, NDNF,
ARHGEF34P, TMTC2, PLA2G4F, KIAA0319L, MAP3K6, SLC44A3, WIF1, PLEKHA7, UBL3, PLPPR1, TRIM8, PIGR, EPB41L5, CRY2, FMO5, MID1IP1, RHOB, MST1R, PRSS8, DHCR24, EFNA1, CERS4, ZDHHC1, HSD17B4, NHSL1,
CTAGE4, CFI, TMEM87A, ID4, EVPL, FZD5, YAP1, ELMO3, C9orf152, IRX6, RAB25, WWC3, TRIB1, SH3RF1, CDC42EP4, DOCK9, RP5-1187M17.10, CNTROB, LIFR, EPS8L1, ZFAND5, HSD17B6, SLC22A3, CHKA, ETS2,
ETV5, SLC46A2, POGK, LRRC4, PEBP4, ANKRD50, RAB40C, RGL3, STX19, DMBT1, MYH14, CCT8P1, MYO6, ABCD3, SDR16C5, WDR19, ATP1B1, SORBS2, DTX4, TDRD10, RBPMS, BRD2, DNALI1, ACSL5, ZNF750,
IFT57, TXNDC11, RASGRF1, ATP13A4, RAP1GAP, ATP12A, DESI2, CMTM8, MMP15, CDC42BPG, TNFSF15, RPS6KA2, LTO1P1, LMTK3, USP43, KITLG, GPR160, SLC4A4, MKNK2, PGC, AGTR2, PUM2, SGPP2, TAPT1, IL34

Transcription factor: IRX5 (iroquois homeobox 5)
